Elevated expression in dendritic cells (cell type group)
Homo sapiens, Human Protein Atlas

Genes (364):
- ABHD15: (cell type enhanced, 139.6 nCPM)
- ABI3 (ABI family member 3): (cell type enhanced, 45.7 nCPM)
- ADA2: (cell type enhanced, 181.3 nCPM)
- ADAM19: (cell type enhanced, 276.1 nCPM)
- ADAM8: (cell type enhanced, 76.7 nCPM)
- ADCY7 (adenylate cyclase 7): (cell type enhanced, 128.9 nCPM)
- ADGRG5: (cell type enhanced, 127.7 nCPM)
- AIF1: (group enriched, 903.3 nCPM)
- AMBN: (cell type enhanced, 1.8 nCPM)
- AOAH: (cell type enhanced, 579.4 nCPM)
- ARHGAP31: (cell type enhanced, 283.3 nCPM)
- ARHGAP9: (cell type enhanced, 107.1 nCPM)
- ARID3A: (cell type enhanced, 246.7 nCPM)
- ARL4C: (cell type enhanced, 322.8 nCPM)
- ARL5C: (group enriched, 22.2 nCPM)
- ARSI: (cell type enhanced, 25.1 nCPM)
- ASCL4: (cell type enhanced, 2.2 nCPM)
- ASIP: (cell type enhanced, 52.9 nCPM)
- ASTL: (cell type enhanced, 56.3 nCPM)
- ATP13A2: (cell type enhanced, 90.0 nCPM)
- BATF3: (cell type enhanced, 73.8 nCPM)
- BCL11A: (cell type enhanced, 879.4 nCPM)
- BID (BH3 interacting domain death agonist): (group enriched, 454.8 nCPM)
- BIRC3: (cell type enhanced, 836.4 nCPM)
- BSX: (cell type enhanced, 1.3 nCPM)
- BTLA (B and T lymphocyte associated): (cell type enhanced, 30.0 nCPM)
- C12orf75: (cell type enhanced, 983.7 nCPM)
- C1orf162: (cell type enhanced, 418.4 nCPM)
- C1orf54: (cell type enhanced, 211.2 nCPM)
- CARD11: (cell type enhanced, 503.7 nCPM)
- CARD16: (cell type enhanced, 206.7 nCPM)
- CASP1: (cell type enhanced, 113.2 nCPM)
- CBFA2T3: (cell type enhanced, 166.0 nCPM)
- CCDC138: (cell type enhanced, 306.1 nCPM)
- CCDC50: (cell type enhanced, 1021.9 nCPM)
- CCL17: (cell type enriched, 124.1 nCPM)
- CCL22: (cell type enriched, 159.5 nCPM)
- CCL3L3: (group enriched, 3.8 nCPM)
- CCL4L2: (cell type enhanced, 13.2 nCPM)
- CCR2: (group enriched, 73.3 nCPM)
- CCR5: (group enriched, 21.5 nCPM)
- CCR7: (cell type enhanced, 228.4 nCPM)
- CD1A: (cell type enriched, 57.6 nCPM)
- CD1B: (cell type enriched, 82.7 nCPM)
- CD1C (CD1c molecule): (cell type enriched, 625.6 nCPM)
- CD1D: (group enriched, 52.9 nCPM)
- CD1E: (cell type enriched, 352.2 nCPM)
- CD200R1: (cell type enhanced, 66.7 nCPM)
- CD207: (group enriched, 6.8 nCPM)
- CD300A: (cell type enhanced, 89.7 nCPM)
- CD300C: (cell type enhanced, 14.2 nCPM)
- CD300H: (group enriched, 3.7 nCPM)
- CD300LB: (group enriched, 49.5 nCPM)
- CD33: (cell type enhanced, 68.5 nCPM)
- CD37: (cell type enhanced, 358.0 nCPM)
- CD4: (cell type enhanced, 315.1 nCPM)
- CD40: (cell type enhanced, 102.8 nCPM)
- CD48: (cell type enhanced, 190.7 nCPM)
- CD58: (cell type enhanced, 403.1 nCPM)
- CD72: (cell type enhanced, 55.1 nCPM)
- CD74: (group enriched, 14449.7 nCPM)
- CD80: (group enriched, 30.8 nCPM)
- CD83: (cell type enhanced, 2003.3 nCPM)
- CD86: (group enriched, 462.0 nCPM)
- CFP: (cell type enhanced, 2.6 nCPM)
- CHAF1A: (cell type enhanced, 164.9 nCPM)
- CIITA (class II major histocompatibility complex transactivator): (cell type enhanced, 521.5 nCPM)
- CLEC10A: (cell type enriched, 662.6 nCPM)
- CLEC4C: (cell type enriched, 422.8 nCPM)
- CLEC4F: (group enriched, 22.3 nCPM)
- CLEC5A: (group enriched, 35.3 nCPM)
- CLEC6A: (cell type enhanced, 1.5 nCPM)
- CLEC7A: (group enriched, 386.5 nCPM)
- CLEC9A: (group enriched, 87.9 nCPM)
- CLIC2: (group enriched, 196.6 nCPM)
- CMKLR1: (group enriched, 59.0 nCPM)
- CNPY3: (cell type enhanced, 281.6 nCPM)
- COL24A1: (cell type enhanced, 423.9 nCPM)
- COL26A1: (cell type enhanced, 197.5 nCPM)
- CORO1A: (cell type enhanced, 261.4 nCPM)
- COTL1 (coactosin like F-actin binding protein 1): (cell type enhanced, 1071.5 nCPM)
- CPVL: (cell type enhanced, 1103.0 nCPM)
- CSF2RA: (group enriched, 771.2 nCPM)
- CST3: (cell type enhanced, 11109.8 nCPM)
- CTSZ (cathepsin Z): (cell type enhanced, 681.9 nCPM)
- CUX2: (cell type enhanced, 576.9 nCPM)
- CXCL3: (cell type enhanced, 806.9 nCPM)
- CXCL8: (cell type enhanced, 5291.0 nCPM)
- CXCL9: (group enriched, 39.6 nCPM)
- CXCR3: (group enriched, 110.1 nCPM)
- CYB561A3: (group enriched, 295.1 nCPM)
- CYP2S1: (cell type enhanced, 61.0 nCPM)
- CYP46A1: (cell type enhanced, 96.1 nCPM)
- CYRIA: (cell type enhanced, 630.5 nCPM)
- CYSLTR1: (cell type enhanced, 128.7 nCPM)
- CYSLTR2: (cell type enhanced, 41.7 nCPM)
- CYTH4: (cell type enhanced, 165.9 nCPM)
- CYTIP: (cell type enhanced, 492.5 nCPM)
- DCANP1: (cell type enhanced, 2.5 nCPM)
- DCK (deoxycytidine kinase): (cell type enhanced, 148.8 nCPM)
- DNASE1L3: (cell type enhanced, 306.6 nCPM)
- DOK2: (cell type enhanced, 166.0 nCPM)
- DRD4: (group enriched, 16.9 nCPM)
- DUSP2: (cell type enhanced, 607.2 nCPM)
- DUSP5: (cell type enhanced, 404.3 nCPM)
- EMILIN2: (cell type enhanced, 295.1 nCPM)
- EMP3 (epithelial membrane protein 3 (MAM blood group)): (cell type enhanced, 752.3 nCPM)
- ENAM: (cell type enhanced, 3.9 nCPM)
- ENHO: (cell type enhanced, 37.7 nCPM)
- ENSG00000267335: (cell type enhanced, 1.3 nCPM)
- ENSG00000271810: (cell type enhanced, 2.6 nCPM)
- ENSG00000285947: (group enriched, 3.9 nCPM)
- ENSG00000288000: (cell type enhanced, 84.9 nCPM)
- ENSG00000288695: (cell type enhanced, 1.8 nCPM)
- ENSG00000289768: (group enriched, 69.5 nCPM)
- ENSG00000290149: (cell type enhanced, 88.7 nCPM)
- ENTPD1: (cell type enhanced, 342.1 nCPM)
- EPHB1: (cell type enhanced, 235.3 nCPM)
- ERN1: (cell type enhanced, 926.1 nCPM)
- ETV3: (cell type enhanced, 325.2 nCPM)
- ETV3L: (cell type enhanced, 7.1 nCPM)
- FCER1A: (cell type enriched, 1200.2 nCPM)
- FCER1G: (cell type enhanced, 1062.3 nCPM)
- FCGR2B: (cell type enhanced, 237.0 nCPM)
- FCGR2C: (group enriched, 22.8 nCPM)
- FCHO1: (cell type enhanced, 43.0 nCPM)
- FCHSD2: (cell type enhanced, 2334.7 nCPM)
- FGD2: (group enriched, 154.3 nCPM)
- FGL2: (group enriched, 535.7 nCPM)
- FLT3: (cell type enhanced, 332.1 nCPM)
- FPR3: (group enriched, 304.3 nCPM)
- FUT7: (group enriched, 90.9 nCPM)
- G0S2: (cell type enhanced, 1751.5 nCPM)
- GAPT: (cell type enhanced, 206.4 nCPM)
- GCSAM (germinal center associated signaling and motility): (cell type enhanced, 2.1 nCPM)
- GLA: (cell type enhanced, 332.0 nCPM)
- GNA13: (cell type enhanced, 549.6 nCPM)
- GOLGA8R: (cell type enhanced, 1.8 nCPM)
- GPAT3: (cell type enhanced, 786.7 nCPM)
- GPR132: (cell type enhanced, 185.7 nCPM)
- GPR137B: (cell type enhanced, 264.1 nCPM)
- GPR157 (G protein-coupled receptor 157): (cell type enhanced, 201.3 nCPM)
- GPR183: (cell type enhanced, 1208.2 nCPM)
- GPR31: (cell type enhanced, 3.4 nCPM)
- GPR33: (cell type enhanced, 1.0 nCPM)
- GZMB: (group enriched, 1958.5 nCPM)
- HAVCR2: (cell type enhanced, 137.3 nCPM)
- HCST: (cell type enhanced, 395.6 nCPM)
- HDAC9: (cell type enhanced, 1768.4 nCPM)
- HLA-DMA: (cell type enhanced, 733.8 nCPM)
- HLA-DMB: (cell type enhanced, 130.9 nCPM)
- HLA-DOA: (cell type enhanced, 4.8 nCPM)
- HLA-DPA1: (cell type enriched, 2885.7 nCPM)
- HLA-DPB1: (group enriched, 6181.4 nCPM)
- HLA-DQA1: (group enriched, 1481.0 nCPM)
- HLA-DQA2: (cell type enriched, 62.8 nCPM)
- HLA-DQB1: (cell type enhanced, 1347.6 nCPM)
- HLA-DQB2: (group enriched, 18.3 nCPM)
- HLA-DRA (major histocompatibility complex, class II, DR alpha): (cell type enriched, 2677.3 nCPM)
- HLA-DRB1: (cell type enhanced, 4053.3 nCPM)
- HLA-DRB5: (cell type enhanced, 423.2 nCPM)
- HMSD: (cell type enhanced, 12.4 nCPM)
- HS3ST3B1: (cell type enhanced, 178.0 nCPM)
- HTR3A: (cell type enhanced, 2.4 nCPM)
- HTR7: (group enriched, 42.1 nCPM)
- ICOSLG (inducible T cell costimulator ligand): (cell type enhanced, 3.2 nCPM)
- IDH3A: (cell type enhanced, 205.6 nCPM)
- IDO1: (cell type enhanced, 109.7 nCPM)
- IFIT2: (cell type enhanced, 469.4 nCPM)
- IFNA14: (cell type enriched, 89.2 nCPM)
- IFNB1: (cell type enriched, 72.4 nCPM)
- IFNL1: (group enriched, 6.7 nCPM)
- IFNLR1: (cell type enhanced, 110.4 nCPM)
- IGFLR1: (cell type enhanced, 23.0 nCPM)
- IGSF6: (group enriched, 109.8 nCPM)
- IL10RA: (cell type enhanced, 186.9 nCPM)
- IL1B: (cell type enhanced, 1016.3 nCPM)
- IL21R (interleukin 21 receptor): (cell type enhanced, 42.2 nCPM)
- IL23A: (cell type enhanced, 54.9 nCPM)
- IL3RA: (group enriched, 993.0 nCPM)
- IL4I1 (interleukin 4 induced 1): (group enriched, 244.4 nCPM)
- INPP4A: (cell type enhanced, 571.8 nCPM)
- INSIG1: (cell type enhanced, 1590.9 nCPM)
- INSYN2B: (cell type enhanced, 88.1 nCPM)
- IRF4: (cell type enhanced, 596.3 nCPM)
- IRF5: (cell type enhanced, 28.5 nCPM)
- IRF7: (cell type enriched, 790.3 nCPM)
- IRF8: (group enriched, 1306.7 nCPM)
- ITGAX: (cell type enhanced, 292.5 nCPM)
- ITGB2: (cell type enhanced, 399.5 nCPM)
- ITM2C: (cell type enhanced, 836.4 nCPM)
- JAML: (cell type enhanced, 419.8 nCPM)
- KBTBD8: (cell type enhanced, 28.4 nCPM)
- KCNA5: (cell type enhanced, 20.4 nCPM)
- KCNG2: (cell type enhanced, 121.2 nCPM)
- KCNK10: (cell type enhanced, 141.9 nCPM)
- KCNK17: (cell type enhanced, 33.2 nCPM)
- KDM2B: (cell type enhanced, 227.5 nCPM)
- KDM3B: (cell type enhanced, 435.4 nCPM)
- KLHL6: (cell type enhanced, 126.9 nCPM)
- KLRF2 (killer cell lectin like receptor F2): (cell type enhanced, 4.6 nCPM)
- KMO: (cell type enhanced, 126.8 nCPM)
- KYNU: (cell type enhanced, 837.5 nCPM)
- LAMP5: (cell type enhanced, 215.6 nCPM)
- LGALS2: (cell type enhanced, 636.9 nCPM)
- LILRA4: (cell type enriched, 79.3 nCPM)
- LILRB2: (cell type enhanced, 8.5 nCPM)
- LIMD2: (cell type enhanced, 4.1 nCPM)
- LORICRIN: (cell type enhanced, 4.7 nCPM)
- LPXN: (cell type enhanced, 296.2 nCPM)
- LRRC18: (group enriched, 11.9 nCPM)
- LRRC25: (cell type enhanced, 41.7 nCPM)
- LRRC36: (cell type enhanced, 72.6 nCPM)
- LSP1: (cell type enhanced, 28.1 nCPM)
- LST1: (group enriched, 432.6 nCPM)
- LTB (lymphotoxin beta): (cell type enhanced, 11.9 nCPM)
- LTK: (cell type enhanced, 31.4 nCPM)
- LY86: (group enriched, 163.0 nCPM)
- LY9: (cell type enhanced, 102.5 nCPM)
- MALT1: (cell type enhanced, 468.6 nCPM)
- MAN2B1: (cell type enhanced, 102.9 nCPM)
- MAP1A: (cell type enhanced, 158.3 nCPM)
- MAP4K1: (cell type enhanced, 31.8 nCPM)
- MAPKAPK2: (cell type enhanced, 629.1 nCPM)
- MARCHF9: (cell type enhanced, 70.0 nCPM)
- MCOLN2: (cell type enhanced, 246.8 nCPM)
- MILR1: (cell type enhanced, 50.7 nCPM)
- MMP19: (cell type enhanced, 117.0 nCPM)
- MPEG1: (group enriched, 266.3 nCPM)
- MRC1: (cell type enhanced, 481.2 nCPM)
- MS4A4A: (cell type enhanced, 297.8 nCPM)
- MS4A4E (membrane spanning 4-domains A4E): (group enriched, 277.1 nCPM)
- MYBL2: (cell type enhanced, 123.2 nCPM)
- MYMX: (cell type enhanced, 10.9 nCPM)
- NCKAP1L: (cell type enhanced, 143.8 nCPM)
- NEK8: (cell type enhanced, 120.6 nCPM)
- NFKBID: (cell type enhanced, 287.1 nCPM)
- NFKBIE: (cell type enhanced, 74.3 nCPM)
- NIBAN3: (group enriched, 504.8 nCPM)
- NLRP7: (cell type enhanced, 3.5 nCPM)
- NOD2: (cell type enhanced, 35.9 nCPM)
- NOPCHAP1: (cell type enhanced, 237.5 nCPM)
- NPPC: (cell type enhanced, 45.1 nCPM)
- NR4A3: (cell type enhanced, 810.4 nCPM)
- NUDT17: (cell type enhanced, 21.7 nCPM)
- OPN3: (cell type enhanced, 172.3 nCPM)
- OR2B11: (group enriched, 1.6 nCPM)
- OR3A3: (cell type enhanced, 3.1 nCPM)
- OR5B21: (cell type enhanced, 1.9 nCPM)
- P2RX1: (cell type enhanced, 193.3 nCPM)
- P2RX7: (cell type enhanced, 108.6 nCPM)
- P2RY10: (cell type enhanced, 41.0 nCPM)
- P2RY14: (cell type enhanced, 336.8 nCPM)
- P2RY6: (group enriched, 237.1 nCPM)
- PACSIN1: (group enriched, 188.2 nCPM)
- PALD1: (cell type enhanced, 170.8 nCPM)
- PARVG (parvin gamma): (cell type enhanced, 124.8 nCPM)
- PAXX: (cell type enhanced, 271.5 nCPM)
- PDE4A: (cell type enhanced, 306.8 nCPM)
- PDE4C: (cell type enhanced, 11.6 nCPM)
- PHEX: (cell type enhanced, 334.8 nCPM)
- PID1: (cell type enhanced, 808.9 nCPM)
- PIK3CD: (cell type enhanced, 245.3 nCPM)
- PLCB2: (cell type enhanced, 57.5 nCPM)
- PLD4: (cell type enriched, 615.6 nCPM)
- PLEKHG2: (cell type enhanced, 179.7 nCPM)
- PLXNA4: (cell type enhanced, 319.0 nCPM)
- PNOC: (cell type enhanced, 35.3 nCPM)
- POLB: (cell type enhanced, 516.7 nCPM)
- POU2F2: (cell type enhanced, 168.4 nCPM)
- PPP1R14B: (cell type enhanced, 873.8 nCPM)
- PPP1R16B: (cell type enhanced, 409.8 nCPM)
- PPT1: (cell type enhanced, 244.6 nCPM)
- PRMT9: (cell type enhanced, 345.6 nCPM)
- PTPRS: (cell type enhanced, 589.9 nCPM)
- RAB7B (RAB7B, member RAS oncogene family): (cell type enhanced, 205.3 nCPM)
- REL: (cell type enhanced, 989.3 nCPM)
- RELT: (cell type enhanced, 88.5 nCPM)
- RFPL4A: (cell type enhanced, 1.2 nCPM)
- RFTN1: (cell type enhanced, 350.7 nCPM)
- RGS1: (cell type enhanced, 611.7 nCPM)
- RNASE6: (group enriched, 256.2 nCPM)
- RPS6KA4: (cell type enhanced, 133.1 nCPM)
- RTN1: (cell type enhanced, 747.5 nCPM)
- RUBCN: (cell type enhanced, 421.3 nCPM)
- RUBCNL: (cell type enhanced, 281.7 nCPM)
- RUNX2: (cell type enhanced, 868.3 nCPM)
- RUNX3 (RUNX family transcription factor 3): (cell type enhanced, 179.1 nCPM)
- SAMHD1: (cell type enhanced, 445.9 nCPM)
- SCAMP5: (cell type enhanced, 160.6 nCPM)
- SCIMP: (group enriched, 56.1 nCPM)
- SCT: (group enriched, 280.1 nCPM)
- SEL1L3: (cell type enhanced, 687.6 nCPM)
- SELPLG: (cell type enhanced, 193.3 nCPM)
- SEMA6B: (cell type enhanced, 44.6 nCPM)
- SERPINB9: (cell type enhanced, 925.9 nCPM)
- SERPINE3: (cell type enhanced, 102.8 nCPM)
- SH2B3: (cell type enhanced, 363.8 nCPM)
- SH2D3C: (cell type enhanced, 172.8 nCPM)
- SIGLEC12 (sialic acid binding Ig like lectin 12): (cell type enhanced, 2.0 nCPM)
- SIT1: (cell type enhanced, 77.8 nCPM)
- SLA2: (cell type enhanced, 96.7 nCPM)
- SLAMF7: (group enriched, 159.1 nCPM)
- SLAMF8: (group enriched, 66.3 nCPM)
- SLAMF9: (group enriched, 21.5 nCPM)
- SLC15A4: (cell type enhanced, 539.7 nCPM)
- SLC25A19: (cell type enhanced, 87.9 nCPM)
- SLC32A1 (solute carrier family 32 member 1): (group enriched, 28.1 nCPM)
- SLC7A5: (cell type enhanced, 415.3 nCPM)
- SLFN11: (cell type enhanced, 94.9 nCPM)
- SMPD3: (cell type enhanced, 218.4 nCPM)
- SNAI1: (cell type enhanced, 54.7 nCPM)
- SNX20 (sorting nexin 20): (cell type enhanced, 34.2 nCPM)
- SNX31: (cell type enhanced, 182.2 nCPM)
- SPI1: (group enriched, 416.6 nCPM)
- SPIB: (group enriched, 250.0 nCPM)
- SPNS3: (cell type enhanced, 73.4 nCPM)
- ST3GAL2: (cell type enhanced, 173.6 nCPM)
- ST6GALNAC4: (cell type enhanced, 98.7 nCPM)
- ST8SIA4: (cell type enhanced, 356.7 nCPM)
- STX11: (cell type enhanced, 270.9 nCPM)
- SULF2: (cell type enhanced, 511.1 nCPM)
- SYCP2L: (cell type enhanced, 53.9 nCPM)
- TAMALIN: (cell type enhanced, 162.6 nCPM)
- TASL: (cell type enhanced, 71.4 nCPM)
- TATDN3: (cell type enhanced, 148.4 nCPM)
- TCF4: (cell type enhanced, 2703.9 nCPM)
- TCL1A: (cell type enriched, 735.5 nCPM)
- TCOF1: (cell type enhanced, 138.4 nCPM)
- TEX14 (testis expressed 14, intercellular bridge forming factor): (cell type enhanced, 1116.3 nCPM)
- TFEC: (cell type enhanced, 115.6 nCPM)
- TGIF2-RAB5IF: (cell type enhanced, 20.3 nCPM)
- THEMIS2: (cell type enhanced, 156.4 nCPM)
- TIFAB: (group enriched, 30.2 nCPM)
- TLR7: (group enriched, 66.5 nCPM)
- TMIGD2: (group enriched, 71.6 nCPM)
- TNFRSF1B: (cell type enhanced, 285.4 nCPM)
- TNFRSF4: (cell type enhanced, 41.2 nCPM)
- TNFSF13B (TNF superfamily member 13b): (cell type enhanced, 218.9 nCPM)
- TNFSF9: (cell type enhanced, 60.7 nCPM)
- TRAF1: (cell type enhanced, 348.6 nCPM)
- TRAV38-2DV8: (cell type enriched, 3.8 nCPM)
- TRAV4: (group enriched, 1.9 nCPM)
- TRGV5: (cell type enhanced, 1.2 nCPM)
- TRPM2: (cell type enhanced, 132.6 nCPM)
- TTC24: (cell type enhanced, 41.6 nCPM)
- TTYH2: (cell type enhanced, 123.1 nCPM)
- TVP23A: (cell type enhanced, 100.1 nCPM)
- TYROBP: (cell type enhanced, 1347.0 nCPM)
- UCP2: (cell type enhanced, 346.4 nCPM)
- UGCG (UDP-glucose ceramide glucosyltransferase): (cell type enhanced, 984.0 nCPM)
- UNC93B1: (cell type enhanced, 179.6 nCPM)
- UTF1: (cell type enhanced, 19.2 nCPM)
- VASH2: (group enriched, 65.2 nCPM)
- VEGFB: (cell type enhanced, 310.4 nCPM)
- VENTX: (group enriched, 12.1 nCPM)
- WAS: (cell type enhanced, 104.0 nCPM)
- WDFY4: (cell type enhanced, 683.0 nCPM)
- WNT10A: (cell type enhanced, 51.5 nCPM)
- ZBTB18: (cell type enhanced, 160.6 nCPM)
- ZFAT: (cell type enhanced, 1005.6 nCPM)
- ZNF366: (group enriched, 84.8 nCPM)
- ZNF385C: (cell type enhanced, 21.1 nCPM)
- ZNF556: (cell type enhanced, 29.0 nCPM)
